Organism: Homo sapiens
Source: Harmonizome dataset GWASdb SNP-Phenotype Associations
Set type: phenotype
Association: gene-phenotype associations by manual GWAS curation
Measurement: genetic association by data aggregation from genome-wide association and other genetic association studies

Genes (60):
CNTNAP2, MACROD2, TMEM132B, PCDH15, MYO1E, FLJ46010, SLC22A15, YEATS2, ERBB4, ZBTB16, RASSF5, LIPG, SYNE2, TAF1C, RPH3AL, LAMA1, GALNT14, PARD3B, SLC39A11, GUCY1A2, SLC23A2, RAC1, ZNF827, ERG, SORCS1,
CTNND2, DNER, CDKAL1, SLC22A3, PC, DCLK2, NTM, PPP2R5C, RIC8B, FHIT, RASGRP4, SLTM, CBFA2T3, PRKCB, FAM171A1, SKAP1, TTI1, KLHDC10, BNC2, TSHZ1, ACTN2, GANC, THBS4, MYO5B, JPH4,
BCAS3, APOBEC4, RNF111, RIMS2, GFRA1, CEP78, RGL1, ADGB, TGFB1, ATMIN

Gene set: autism
An autism spectrum disorder that is characterized by symptoms across all three symptom domains (communication, social, restricted repetitive interests and behaviors), delayed language development, and symptom onset prior to age 3 years. (Human Disease Ontology, DOID_12849)
Link: http://jjwanglab.org/gwasdb/gwasdb2/gwasdb2/go_trait/HP:0000717
